Transcription factor: BARX2 (BARX homeobox 2)
Species: Homo sapiens
Database: ChEA3, GTEx co-expression library
Content: the 300 genes whose expression follows the factor's most closely across GTEx samples

Co-expressed genes (300):
S100A14, S100A16, ZNF185, TPRXL, MAB21L4, TTC22, CSTA, ENDOU, DSC2, CALML3, EPHA1, RAET1E, CRYBG2, VSIG10L, NMU, PAX9, IL1RN, SERPINB13, PPL, TMEM40, EHF, TMPRSS11BNL, A2ML1, KRT4, KRT13,
CRABP2, PITX1, DSG3, TMEM184A, GBP6, MUC21, TACSTD2, CYSRT1, RIPK4, DSG1-AS1, GRHL3, EVPLL, RAB25, SMAGP, CSTB, RHCG, CAPN1, PTK6, EDAR, FABP5, ADH7, IQANK1, CNFN, SPRR3, ZBTB7C,
MPZL2, MALL, RAET1L, EPHA2, TRIM16, TTLL12, SACK1H, GRHL1, EPIST, C6orf132, GJB2, PROM2, HES2, MAL2, MAL, FUT6, TMPRSS11A, RNF223, CRNN, PRSS27, ZDHHC13, GIPC1, CLCA2, SACK1A, CRYBG1,
TGM1, RHOV, EVPL, SPINK5, OTOP3, TMPRSS11B, TMEM79, FTLP10, ABTB3, LINC02178, LAD1, AQP3, TTC9, UGT1A7, LY6D, PADI1, TXN, TMPRSS11E, ANXA1, SPRR1A, SOX15, IVL, FAM135A, FUT3, LYPD3,
RAB10, GSTP1, EPS8L1, KRT78, VPS4B, TGM3, EMP1, GPR87, GPR78, NIBAN2, KLK13, RABGGTA, SPINT1, CLIC3, USH1G, KLK10, GJB6, SCEL, LINC00958, NCCRP1, CDCP1, C19orf33, TBX6, LINC02487, TMOD3,
ESPL1, PLEKHN1, PLD2, CCDC120, RHOD, PRRG4, CIMAP2, ECM1, LINC00330, CAPN14, TXNDC17, RNF222, PKP3, TMPRSS11D, TMPRSS11GP, KRT15, SFN, RELCH, SULT2B1, GNA15, CD164L2, N4BP3, S100A2, SERPINB3, C1orf116,
RAET1G, GID8, LPAR5, IGSF3, CRCT1, CYP4F29P, FGFBP1, KLK11, LYPD2, PYM1, FZD10, OR7E91P, CYP4F35P, TP53AIP1, TMPRSS11F, DHRS1, GRB7, CBR3, MIR205HG, TPRG1, SERPINB2, ESRP2, RCOR1, MEAK7, ERO1A,
PRSS22, KLK12, ACOX3, RHBDL2, DTX2, C15orf62, ALDH3A1, SLK, EPS8L2, SCRIB, SH3GL1, CASTOR1, RBBP8NL, PHACTR4, MAST4, NECTIN1, RARG, ARF6, ALDH3B2, TMPRSS4, ZDHHC5, NAA20, EPGN, NLRX1, ZSWIM4,
GLTP, HOXB1, GPR157, SOWAHC, PLEKHM1, ESRP1, SPRR1B, GJB5, TECR, DYNAP, IL12A-AS1, FAM110C, PIGN, NHERF1, NFE2L2, LINC01269, PPP4R1, PGM2, KLF5, CAPNS2, KRT5, CPNE3, FALEC, RAB38, SDC1,
FBXW10B, CDKN2B, SAMD5, SRD5A1, USP6NL, ARK2N, SEMA4B, PRDM1, RAB11A, DUOXA1, RNF225, GOLGA2P7, ZBTB5, FABP12, GSDMC, EYA2, LINC01873, MAPK13, SPINK7, NECTIN4, SPRR2A, TRIM29, SLURP1, CBR3-AS1, MAB21L3,
DGKA, CARD14, ANKRD20A11P, LRATD2, PGLYRP3, KRT6B, RAB27B, GRHL2, FAM25A, JUP, PPP2R2A, S100A10, EIF6, SEMA3F, LINC02538, BICDL2, SIM2, OR7E14P, CLINT1, CD9, BNIPL, P2RY1, ANAPC7, NIPAL1, KDF1,
TRPV4, STAP2, THOC3, SSH3, LINC00536, ALS2CL, HCG22, MGST2, IGFL1, BMAL2, CELSR1, NUAK2, KRT16P3, TUBA1C, SCEL-AS1, IL18, RCC2, TP53I3, THSD4, MSGN1, RREB1, SLC25A43, FAM3D, NAGK, ZNF823
